Gene list: Deoxycholic acid 3-glucuronide
Species: Homo sapiens
Database: Harmonizome dataset HMDB Metabolites of Enzymes
Link: http://www.hmdb.ca/metabolites/HMDB02596
Set type: metabolite
Association: protein-metabolite associations by manual literature curation
Measurement: association by literature curation

Genes (18):
GUSB, UGT1A1, UGT1A10, UGT1A3, UGT1A4, UGT1A5, UGT1A6, UGT1A7, UGT1A8, UGT1A9, UGT2A1, UGT2A3, UGT2B11, UGT2B15, UGT2B17, UGT2B28, UGT2B4, UGT2B7
